Organism: Homo sapiens
Source: Gene Ontology annotations
Aspect: molecular function
Evidence codes: EXP inferred from experiment; IBA biological aspect of ancestor; IDA direct assay; IEA electronic annotation; IMP mutant phenotype; ISS sequence or structural similarity; TAS traceable author statement

Genes annotated directly (11):
- AGPAT3: enables, IEA
- AGPAT5: enables, IEA
- LPCAT1 (lysophosphatidylcholine acyltransferase 1): enables, IDA PMID:18156367; IDA PMID:21498505; IEA; ISS
- LPCAT2 (lysophosphatidylcholine acyltransferase 2): enables, IDA PMID:21498505; IEA; ISS
- LPCAT3 (lysophosphatidylcholine acyltransferase 3): enables, IDA PMID:18195019; IDA PMID:18772128; IDA PMID:18782225; IMP PMID:22511767; 2 more
- LPCAT4 (lysophosphatidylcholine acyltransferase 4): enables, IDA PMID:18458083; IDA PMID:41740885; IEA
- MBOAT1: enables, EXP PMID:18772128; IEA
- MBOAT2: enables, IDA PMID:18772128; IEA
- MBOAT7: enables, IEA
- PRDX6 (peroxiredoxin 6): enables, IDA PMID:26830860; IEA
- TAFAZZIN (tafazzin, phospholipid-lysophospholipid transacylase): enables, IDA PMID:12930833; TAS; IBA

GO term: 1-acylglycerophosphocholine O-acyltransferase activity
Catalysis of the reaction: 1-acyl-sn-glycero-3-phosphocholine + acyl-CoA = phosphatidylcholine + CoA.
Identifier: GO:0047184
Parent terms: is a acyltransferase activity, transferring groups other than amino-acyl groups
